3,4-dihydroxybenzoate biosynthetic process
Pseudomonas aeruginosa PAO1, Gene Ontology annotations

The chemical reactions and pathways resulting in the formation of 3,4-dihydroxybenzoate.

Identifier: GO:0046279
Synonyms: protocatechuate anabolism; protocatechuate biosynthesis; protocatechuate biosynthetic process; protocatechuate formation; protocatechuate synthesis
Parent terms: is a catechol-containing compound biosynthetic process; is a 3,4-dihydroxybenzoate metabolic process; is a monocarboxylic acid biosynthetic process
Aspect: biological process
Evidence codes: IEA electronic annotation

Genes annotated directly (1):
- PA0242 (hypothetical protein): involved in, IEA
